# GO0030097 hemopoiesis

Organism: Rattus norvegicus
Source: miEAA, miRWalk GO mature

microRNAs (5):
- rno-miR-1-3p
- rno-miR-15b-5p
- rno-miR-16-5p
- rno-miR-145-5p
- rno-miR-499-5p
